# normal protein phosphorylation during cellular response to glucose starvation

Organism: Schizosaccharomyces pombe
Source: PomBase single-locus phenotype annotations

A cellular process phenotype observed in the vegetative growth phase of the life cycle in which the phosphorylation of one or more specific proteins is normal (i.e. indistinguishable from wild type) during a cellular response to glucose starvation.

Genes whose perturbation gives this phenotype (7):
- mst2 (histone acetyltransferase Mst2): mst2delta (deletion, Western blot assay) PMID:28600551
- pmk1 (MAP kinase Pmk1): pmk1delta (deletion, Western blot assay) PMID:31911490; pmk1delta (deletion, microscopy) PMID:31911490
- pmp1 (dual-specificity MAP kinase phosphatase Pmp1): pmp1delta (deletion, microscopy) PMID:31911490
- ppk9 (serine/threonine protein kinase Ppk9): ppk9delta (deletion, Western blot assay) PMID:22140232
- rgf1 (RhoGEF family guanine nucleotide exchange factor Rgf1): rgf1delta (deletion, Western blot assay) PMID:19037094
- rgf2 (RhoGEF for Rho1 Rgf2): rgf2delta (deletion, Western blot assay) PMID:19037094
- tdh1 (glyceraldehyde-3-phosphate dehydrogenase Tdh1): tdh1delta (deletion, Western blot assay) PMID:18406331

Identifier: FYPO:0003214
Synonyms: normal protein phosphorylation during cellular response to glucose depletion; normal protein phosphorylation during cellular response to glucose deprivation; normal protein phosphorylation during cellular response to glucose starvation during vegetative growth; normal protein phosphorylation during glucose starvation
Parent terms: is a normal protein phosphorylation during vegetative growth
